Gross hematuria
Homo sapiens, Enrichr library PheWeb 2019

Set type: genes mapped to variants associated with a trait
Resource: http://pheweb.sph.umich.edu/

Genes (19):
AC016885.1 CDCP1 CTNNBIP1 EIF5B FBN2 FRMD7 GOLGA6L2 KAT14 OVOL2 PET117 PON2 RALGPS2 RESF1 SERPINA10 SLC12A2 ST6GALNAC3 SYN3 TLE4 UROS
